auxotrophy (riboflavin(1-))
Nakaseomyces glabratus CBS 138, Candida Genome Database phenotype annotations

Parent terms: is a auxotrophy

Genes whose perturbation gives this phenotype (1):
- RIB1 (GTP cyclohydrolase II): null, haploid, classical genetics PMID:35308400
